GO0003143 embryonic heart tube morphogenesis
Mus musculus, miEAA, miRWalk GO mature

microRNAs (6):
- mmu-miR-17-5p
- mmu-miR-23b-3p
- mmu-miR-301b-3p
- mmu-miR-425-5p
- mmu-miR-7b-5p
- mmu-miR-9-5p
